GO term: oxidoreductase activity, acting on single donors with incorporation of molecular oxygen, incorporation of two atoms of oxygen
Species: Homo sapiens
Database: Gene Ontology annotations
Description: Catalysis of an oxidation-reduction (redox) reaction in which hydrogen or electrons are transferred from one donor, and two oxygen atoms is incorporated into a donor.
Identifier: GO:0016702
Parent terms: is a oxidoreductase activity, acting on single donors with incorporation of molecular oxygen; is a dioxygenase activity
Child terms with annotated genes: 3-hydroxyanthranilate 3,4-dioxygenase activity (1); beta-carotene 15,15'-dioxygenase activity (3); 4-hydroxyphenylpyruvate dioxygenase activity (2); arachidonate 5-lipoxygenase activity (1); arachidonate 12(S)-lipoxygenase activity (4); homogentisate 1,2-dioxygenase activity (1); L-tryptophan 2,3-dioxygenase activity (3); quercetin 2,3-dioxygenase activity (1); acireductone dioxygenase (Ni2+-requiring) activity (1); acireductone dioxygenase [iron(II)-requiring] activity (1); carotenoid dioxygenase activity (2); linoleate 13S-lipoxygenase activity (3); cysteine dioxygenase activity (1); indoleamine 2,3-dioxygenase activity (2); arachidonate 8(S)-lipoxygenase activity (2); arachidonate 8(R)-lipoxygenase activity (1); cysteamine dioxygenase activity (1); sulfur dioxygenase activity (1); arachidonate 15-lipoxygenase activity (3); 4-hydroxymandelate synthase activity (1); beta,beta-carotene-9',10'-cleaving oxygenase activity (1); arachidonate 12(R)-lipoxygenase activity (1); linoleate 9S-lipoxygenase activity (2)
Aspect: molecular function
Evidence codes: IBA biological aspect of ancestor; IDA direct assay; IEA electronic annotation

Genes annotated directly (5):
- ALOX12B (arachidonate 12-lipoxygenase, 12R type): enables, IDA PMID:21558561; IEA
- ALOXE3 (arachidonate epidermal lipoxygenase 3): enables, IDA PMID:20921226; IDA PMID:20923767
- BCO2 (beta-carotene oxygenase 2): enables, IDA PMID:11278918; IDA (has output 10'-apo-beta-carotenal) PMID:21302131; IEA
- PTGS1 (prostaglandin-endoperoxide synthase 1): enables, IBA
- PTGS2 (prostaglandin-endoperoxide synthase 2): enables, IBA

Genes annotated directly: enables, IEA (8):
ADO, ALOX12, ALOX15, ALOX15B, ALOX5, BCO1, CDO1, RPE65

Shown not to apply (1):
- ALOXE3 : enables, IDA PMID:12881489

Further genes annotated to more specific terms (10):
- ADI1 (acireductone dioxygenase 1)
- ETHE1 (ETHE1 persulfide dioxygenase)
- HAAO (3-hydroxyanthranilate 3,4-dioxygenase)
- HGD (homogentisate 1,2-dioxygenase)
- HPD (4-hydroxyphenylpyruvate dioxygenase)
- HPDL (4-hydroxyphenylpyruvate dioxygenase like)
- IDO1 (indoleamine 2,3-dioxygenase 1)
- IDO2 (indoleamine 2,3-dioxygenase 2)
- PIR (pirin)
- TDO2 (tryptophan 2,3-dioxygenase)
